Organism: Homo sapiens
Source: Enrichr library DSigDB
Set type: genes related to a drug: targets, kinase assay hits, perturbation signatures and literature links
Resource: http://tanlab.ucdenver.edu/DSigDB/DSigDBv1.0/

Genes (18):
ABCB1 ADRA2A AHR CGB3 CYP2D6 CYP3A4 DRD1 DRD3 EHMT2 HTR1A HTR1B HTR1D HTR1E HTR1F HTR2B HTR5A HTR7 PRL

Set: Yohimbine CTD 00007005
